PD218534
Homo sapiens, Probes & Drugs

Targets (12):
- ALOX5 (arachidonate 5-lipoxygenase): cellular pActivity 4.57
- BCHE (butyrylcholinesterase): biochemical pActivity 4.57
- FTL (ferritin light chain): biochemical pActivity 4.7
- LMNA (lamin A/C): biochemical pActivity 5.35
- MAPT (microtubule associated protein tau): biochemical pActivity 4.75
- NPC1 (NPC intracellular cholesterol transporter 1): biochemical pActivity 5.4
- PHKA2 (phosphorylase kinase regulatory subunit alpha 2): biochemical pActivity 4.65
- PTGS1 (prostaglandin-endoperoxide synthase 1): cellular pActivity 4.57
- PTGS2 (prostaglandin-endoperoxide synthase 2): cellular pActivity 4.57
- RAB9A (RAB9A, member RAS oncogene family): biochemical pActivity 5.4
- RORC (RAR related orphan receptor C): biochemical pActivity 4.45
- TGR: biochemical pActivity 4.55
